Organism: Oryza sativa
Source: Plant Cell Marker DataBase (part 1 of 3)
Tissue: native plant cell

Markers, experimental evidence (2):
- LOC4338051 (zinc transporter 7-like): PMID 30871778
- LOC_Os03g29980: PMID 16720649

Markers, scrna-seq evidence (5088):
LOC_Os05g41550, LOC_Os09g32330, LOC_Os06g04800, LOC_Os05g39050, LOC_Os04g28390, LOC_Os02g39950, LOC_Os01g58790, LOC_Os12g31800, LOC_Os12g03500, LOC_Os02g54080, LOC_Os02g52380, LOC_Os07g47290, LOC_Os01g11910, LOC_Os04g42920, LOC_Os10g03855, LOC_Os07g37250, LOC_Os12g42090, LOC_Os03g10140, LOC_Os05g41640, LOC_Os10g25550, LOC_Os05g51500, LOC_Os09g28390, LOC_Os08g06640, LOC_Os06g50920, LOC_Os07g41350,
LOC_Os12g25090, LOC_Os03g53020, LOC_Os04g42620, LOC_Os02g08440, LOC_Os12g13170, LOC_Os02g32120, LOC_Os04g45070, LOC_Os06g15990, LOC_Os08g44380, LOC_Os03g06490, LOC_Os01g54350, LOC_Os04g20230, LOC_Os02g37180, LOC_Os07g11300, LOC_Os07g02350, LOC_Os10g18340, LOC_Os06g16250, LOC_Os10g32400, LOC_Os04g55290, LOC_Os03g14170, LOC_Os02g21430, LOC_Os10g17489, LOC_Os01g42410, LOC_Os05g06310, LOC_Os07g12830,
LOC_Os07g12170, LOC_Os01g55510, LOC_Os12g38270, LOC_Os05g13940, LOC_Os12g12880, LOC_Os03g31026, LOC_Os02g30460, LOC_Os04g36810, LOC_Os07g13969, LOC_Os03g48710, LOC_Os02g35490, LOC_Os08g40790, LOC_Os12g28550, LOC_Os06g13820, LOC_Os08g38910, LOC_Os03g21650, LOC_Os03g49210, LOC_Os04g35290, LOC_Os03g62490, LOC_Os10g39540, LOC_Os02g09650, LOC_Os10g39660, LOC_Os05g19570, LOC_Os09g20579, LOC_Os04g53606,
LOC_Os03g21840, LOC_Os02g50374, LOC_Os04g31910, LOC_Os07g41340, LOC_Os12g05260, LOC_Os01g29280, LOC_Os01g55360, LOC_Os03g22780, LOC_Os09g36976, LOC_Os12g22839, LOC_Os10g34520, LOC_Os03g32230, LOC_Os05g31740, LOC_Os03g08310, LOC_Os02g56300, LOC_Os03g01014, LOC_Os05g38140, LOC_Os02g07410, LOC_Os05g48220, LOC_Os01g35040, LOC_Os11g05494, LOC_Os03g46070, LOC_Os01g25484, LOC_Os01g61640, LOC_Os07g14150,
LOC_Os02g07980, LOC_Os12g41500, LOC_Os02g44990, LOC_Os03g06570, LOC_Os03g62340, LOC_Os03g16860, LOC_Os03g10870, LOC_Os09g39500, LOC_Os12g36110, LOC_Os04g03164, LOC_Os06g06780, LOC_Os07g42640, LOC_Os02g43850, LOC_Os02g35200, LOC_Os02g56020, LOC_Os11g23790, LOC_Os05g38550, LOC_Os03g18690, LOC_Os07g34620, LOC_Os02g32590, LOC_Os12g35270, LOC_Os02g34860, LOC_Os01g73880, LOC_Os08g40200, LOC_Os07g31340,
LOC_Os01g62850, LOC_Os02g50230, LOC_Os11g28600, LOC_Os09g37080, LOC_Os12g10560, LOC_Os08g32850, LOC_Os05g34710, LOC_Os04g01230, LOC_Os03g51000, LOC_Os02g37940, LOC_Os02g10510, LOC_Os04g50204, LOC_Os07g05470, LOC_Os01g61440, LOC_Os09g19954, LOC_Os04g36750, LOC_Os01g16550, LOC_Os07g26700, LOC_Os05g08090, LOC_Os11g34720, LOC_Os01g48690, LOC_Os02g09510, LOC_Os03g58480, LOC_Os03g37490, LOC_Os03g63860,
LOC_Os03g59320, LOC_Os01g66240, LOC_Os07g39590, LOC_Os12g36830, LOC_Os08g42370, LOC_Os11g04500, LOC_Os10g34480, LOC_Os07g02000, LOC_Os02g42520, LOC_Os05g49680, LOC_Os09g21710, LOC_Os05g48690, LOC_Os09g33790, LOC_Os04g49540, LOC_Os04g57320, LOC_Os10g25680, LOC_Os08g25864, LOC_Os04g34970, LOC_Os01g21420, LOC_Os12g07220, LOC_Os01g22352, LOC_Os01g73200, LOC_Os08g08110, LOC_Os04g37904, LOC_Os03g59470,
LOC_Os03g19280, LOC_Os04g57340, LOC_Os07g10830, LOC_Os01g53240, LOC_Os02g05440, LOC_Os10g26050, LOC_Os06g43700, LOC_Os08g30020, LOC_Os10g19919, LOC_Os03g12620, LOC_Os03g48930, LOC_Os05g03540, LOC_Os07g43970, LOC_Os02g29400, LOC_Os02g26404, LOC_Os07g48010, LOC_Os09g27260, LOC_Os03g04890, LOC_Os05g49200, LOC_Os11g30410, LOC_Os03g04930, LOC_Os05g39260, LOC_Os02g10700, LOC_Os04g52479, LOC_Os05g11910,
LOC_Os09g31180, LOC_Os08g37660, LOC_Os03g05290, LOC_Os03g19680, LOC_Os03g29680, LOC_Os12g42850, LOC_Os05g19150, LOC_Os07g12340, LOC_Os02g56550, LOC_Os08g43670, LOC_Os03g63420, LOC_Os12g33300, LOC_Os07g31884, LOC_Os06g01390, LOC_Os06g03770, LOC_Os06g05480, LOC_Os03g17710, LOC_Os03g45390, LOC_Os05g50700, LOC_Os02g54780, LOC_Os02g56840, LOC_Os09g03210, LOC_Os01g61990, LOC_Os01g46610, LOC_Os04g03920,
LOC_Os01g07120, LOC_Os03g05830, LOC_Os08g03840, LOC_Os03g21460, LOC_Os04g31040, LOC_Os03g61500, LOC_Os01g02900, LOC_Os03g37330, LOC_Os03g55240, LOC_Os11g04670, LOC_Os10g39420, LOC_Os07g13770, LOC_Os08g07300, LOC_Os06g47200, LOC_Os07g09450, LOC_Os08g39080, LOC_Os01g11160, LOC_Os01g45700, LOC_Os12g04020, LOC_Os03g04020, LOC_Os01g73790, LOC_Os02g56860, LOC_Os06g09610, LOC_Os04g41340, LOC_Os01g21180,
LOC_Os11g36340, LOC_Os02g42690, LOC_Os05g42424, LOC_Os05g49160, LOC_Os05g03760, LOC_Os07g37730, LOC_Os02g26720, LOC_Os09g38920, LOC_Os03g22370, LOC_Os03g22510, LOC_Os08g40160, LOC_Os01g33050, LOC_Os01g58049, LOC_Os03g10370, LOC_Os04g32030, LOC_Os08g04210, LOC_Os09g28750, LOC_Os03g01990, LOC_Os11g10100, LOC_Os06g38960, LOC_Os03g27590, LOC_Os01g66360, LOC_Os02g57120, LOC_Os05g49170, LOC_Os05g06770,
LOC_Os01g61080, LOC_Os05g51754, LOC_Os02g54010, LOC_Os01g72360, LOC_Os12g18560, LOC_Os08g02410, LOC_Os01g53920, LOC_Os09g09650, LOC_Os11g30360, LOC_Os03g47034, LOC_Os05g51000, LOC_Os10g02630, LOC_Os06g28950, LOC_Os08g33820, LOC_Os03g43770, LOC_Os06g43190, LOC_Os01g57450, LOC_Os04g31924, LOC_Os07g33240, LOC_Os06g12630, LOC_Os01g23620, LOC_Os04g41150, LOC_Os07g48710, LOC_Os08g39730, LOC_Os07g38970,
LOC_Os01g66270, LOC_Os09g29690, LOC_Os08g01370, LOC_Os08g10244, LOC_Os04g48410, LOC_Os04g57720, LOC_Os01g66544, LOC_Os05g01020, LOC_Os06g45660, LOC_Os03g49990, LOC_Os11g47840, LOC_Os03g25270, LOC_Os02g24598, LOC_Os02g21920, LOC_Os02g21460, LOC_Os05g36360, LOC_Os03g08050, LOC_Os02g37862, LOC_Os08g33720, LOC_Os11g13890, LOC_Os12g35640, LOC_Os10g37690, LOC_Os09g27330, LOC_Os04g32820, LOC_Os05g31140,
LOC_Os02g47600, LOC_Os05g04360, LOC_Os11g02400, LOC_Os06g49110, LOC_Os04g12720, LOC_Os02g36880, LOC_Os09g08910, LOC_Os07g41790, LOC_Os08g33680, LOC_Os04g30420, LOC_Os02g49590, LOC_Os04g38610, LOC_Os05g30860, LOC_Os08g02050, LOC_Os06g11450, LOC_Os02g04460, LOC_Os11g24780, LOC_Os02g56480, LOC_Os10g38630, LOC_Os03g06240, LOC_Os02g48340, LOC_Os05g46020, LOC_Os04g58720, LOC_Os10g30600, LOC_Os08g41280,
LOC_Os08g31250, LOC_Os03g03450, LOC_Os01g64650, LOC_Os04g32270, LOC_Os05g39310, LOC_Os05g25850, LOC_Os02g44780, LOC_Os02g46620, LOC_Os11g30430, LOC_Os02g33080, LOC_Os06g04280, LOC_Os09g35800, LOC_Os07g29640, LOC_Os02g57200, LOC_Os01g63060, LOC_Os02g22380, LOC_Os05g15520, LOC_Os01g71340, LOC_Os05g04960, LOC_Os12g08730, LOC_Os12g36194, LOC_Os05g50570, LOC_Os01g14050, LOC_Os02g03610, LOC_Os01g18320,
LOC_Os02g47610, LOC_Os09g32080, LOC_Os04g33470, LOC_Os07g06880, LOC_Os02g47020, LOC_Os03g25070, LOC_Os05g51830, LOC_Os03g32630, LOC_Os05g01994, LOC_Os04g33630, LOC_Os03g19840, LOC_Os01g62210, LOC_Os12g37910, LOC_Os12g05840, LOC_Os01g54340, LOC_Os09g27960, LOC_Os01g26920, LOC_Os01g46600, LOC_Os01g28680, LOC_Os08g33210, LOC_Os02g36520, LOC_Os03g28410, LOC_Os11g37950, LOC_Os03g61680, LOC_Os04g32550,
LOC_Os12g10650, LOC_Os12g36060, LOC_Os03g16230, LOC_Os01g66990, LOC_Os12g38910, LOC_Os07g41750, LOC_Os11g02379, LOC_Os02g36340, LOC_Os12g04270, LOC_Os04g57200, LOC_Os10g33140, LOC_Os03g48080, LOC_Os12g07950, LOC_Os02g45820, LOC_Os07g44310, LOC_Os02g39930, LOC_Os03g56280, LOC_Os10g37710, LOC_Os09g06719, LOC_Os10g17280, LOC_Os04g40670, LOC_Os03g13870, LOC_Os12g41220, LOC_Os01g21250, LOC_Os06g27560,
LOC_Os02g53750, LOC_Os10g37420, LOC_Os07g42740, LOC_Os01g10400, LOC_Os01g21160, LOC_Os02g52940, LOC_Os02g17000, LOC_Os04g31610, LOC_Os10g42940, LOC_Os01g03750, LOC_Os01g19740, LOC_Os04g03884, LOC_Os01g71230, LOC_Os07g38230, LOC_Os02g35090, LOC_Os12g34874, LOC_Os10g37230, LOC_Os04g47420, LOC_Os01g57210, LOC_Os05g33550, LOC_Os06g45510, LOC_Os05g51420, LOC_Os04g52440, LOC_Os06g41120, LOC_Os02g21250,
LOC_Os12g37650, LOC_Os12g03810, LOC_Os03g10860, LOC_Os07g12250, LOC_Os08g33320, LOC_Os05g02680, LOC_Os06g04390, LOC_Os02g07160, LOC_Os09g27830, LOC_Os07g29220, LOC_Os04g54330, LOC_Os04g42760, LOC_Os05g11120, LOC_Os04g02530, LOC_Os09g25314, LOC_Os01g61580, LOC_Os03g29260, LOC_Os07g02990, LOC_Os11g01420, LOC_Os08g04440, LOC_Os11g41600, LOC_Os10g39920, LOC_Os02g37480, LOC_Os07g16040, LOC_Os09g00999,
LOC_Os05g09704, LOC_Os01g49026, LOC_Os04g28620, LOC_Os01g70090, LOC_Os08g29660, LOC_Os02g56180, LOC_Os03g07590, LOC_Os07g08000, LOC_Os01g04330, LOC_Os02g52410, LOC_Os03g37864, LOC_Os06g45820, LOC_Os01g48990, LOC_Os02g48660, LOC_Os01g40750, LOC_Os03g20440, LOC_Os03g03790, LOC_Os07g46590, LOC_Os06g05400, LOC_Os01g50940, LOC_Os05g33620, LOC_Os02g21660, LOC_Os12g07490, LOC_Os09g02814, LOC_Os06g10760,
LOC_Os04g41040, LOC_Os02g32250, LOC_Os11g07100, LOC_Os07g45194, LOC_Os05g46490, LOC_Os08g05480, LOC_Os01g03030, LOC_Os05g12680, LOC_Os01g11460, LOC_Os06g18670, LOC_Os01g05530, LOC_Os11g39220, LOC_Os07g40000, LOC_Os03g22010, LOC_Os06g15570, LOC_Os10g35250, LOC_Os06g17020, LOC_Os10g28230, LOC_Os04g05010, LOC_Os04g44510, LOC_Os05g38264, LOC_Os08g43400, LOC_Os03g17860, LOC_Os02g09180, LOC_Os01g55549,
LOC_Os03g11060, LOC_Os03g11360, LOC_Os08g34340, LOC_Os05g47950, LOC_Os09g25560, LOC_Os11g06890, LOC_Os07g35540, LOC_Os01g14020, LOC_Os06g17870, LOC_Os07g41590, LOC_Os03g31230, LOC_Os07g49390, LOC_Os06g40940, LOC_Os02g54890, LOC_Os07g26690, LOC_Os03g58020, LOC_Os02g49870, LOC_Os02g41500, LOC_Os03g20730, LOC_Os03g57880, LOC_Os04g27860, LOC_Os03g18600, LOC_Os08g06240, LOC_Os03g54890, LOC_Os03g51930,
LOC_Os04g51240, LOC_Os06g43930, LOC_Os01g57968, LOC_Os12g02040, LOC_Os01g41660, LOC_Os04g01570, LOC_Os02g44540, LOC_Os04g43060, LOC_Os09g29370, LOC_Os09g29200, LOC_Os07g08760, LOC_Os08g05890, LOC_Os05g33940, LOC_Os09g24924, LOC_Os02g47590, LOC_Os07g48810, LOC_Os07g43470, LOC_Os02g54060, LOC_Os03g02730, LOC_Os05g23600, LOC_Os05g50580, LOC_Os06g27770, LOC_Os02g02130, LOC_Os02g53860, LOC_Os12g30540,
LOC_Os03g02420, LOC_Os02g15750, LOC_Os01g73160, LOC_Os09g32532, LOC_Os07g36544, LOC_Os12g07310, LOC_Os08g16790, LOC_Os06g50840, LOC_Os10g31000, LOC_Os01g10210, LOC_Os04g52100, LOC_Os03g06410, LOC_Os02g49800, LOC_Os07g26000, LOC_Os02g03010, LOC_Os10g37180, LOC_Os07g27810, LOC_Os03g24600, LOC_Os11g37050, LOC_Os05g01490, LOC_Os02g39920, LOC_Os08g07540, LOC_Os01g71300, LOC_Os05g43790, LOC_Os05g38000,
LOC_Os04g53760, LOC_Os12g43380, LOC_Os06g04530, LOC_Os03g54760, LOC_Os08g42570, LOC_Os02g48140, LOC_Os12g15680, LOC_Os01g73024, LOC_Os04g55159, LOC_Os09g26340, LOC_Os02g46030, LOC_Os01g66720, LOC_Os01g71010, LOC_Os02g58790, LOC_Os01g74350, LOC_Os01g01660, LOC_Os03g08710, LOC_Os02g42310, LOC_Os01g49380, LOC_Os10g32520, LOC_Os10g30580, LOC_Os05g04520, LOC_Os02g01250, LOC_Os05g08920, LOC_Os05g02530,
LOC_Os07g09000, LOC_Os06g04500, LOC_Os01g52390, LOC_Os03g56330, LOC_Os08g33630, LOC_Os05g41620, LOC_Os03g29410, LOC_Os03g50940, LOC_Os08g14000, LOC_Os12g08830, LOC_Os03g43720, LOC_Os05g32474, LOC_Os02g41954, LOC_Os04g58830, LOC_Os09g39770, LOC_Os09g29130, LOC_Os02g56960, LOC_Os12g14070, LOC_Os02g38050, LOC_Os07g48820, LOC_Os07g48570, LOC_Os10g35810, LOC_Os02g17304, LOC_Os04g59150, LOC_Os08g37350,
LOC_Os01g53140, LOC_Os06g48240, LOC_Os01g02290, LOC_Os02g33060, LOC_Os03g21370, LOC_Os11g14990, LOC_Os10g40550, LOC_Os05g28280, LOC_Os05g05110, LOC_Os05g15230, LOC_Os01g19130, LOC_Os10g31420, LOC_Os02g12380, LOC_Os08g06140, LOC_Os03g20180, LOC_Os07g33270, LOC_Os05g38280, LOC_Os03g31510, LOC_Os01g32800, LOC_Os03g16700, LOC_Os04g36670, LOC_Os03g12064, LOC_Os01g32380, LOC_Os01g59600, LOC_Os02g47450,
LOC_Os01g57420, LOC_Os01g16900, LOC_Os05g48010, LOC_Os04g55850, LOC_Os02g19510, LOC_Os11g05050, LOC_Os11g29700, LOC_Os03g61990, LOC_Os02g04130, LOC_Os09g34860, LOC_Os03g10510, LOC_Os08g01760, LOC_Os10g31330, LOC_Os01g69120, LOC_Os02g48964, LOC_Os01g22870, LOC_Os01g17240, LOC_Os03g29240, LOC_Os09g15820, LOC_Os02g37430, LOC_Os10g06000, LOC_Os08g03400, LOC_Os08g37444, LOC_Os08g02630, LOC_Os05g44310,
LOC_Os06g05520, LOC_Os01g47070, LOC_Os10g33450, LOC_Os07g43530, LOC_Os12g19381, LOC_Os02g15880, LOC_Os03g63700, LOC_Os01g47770, LOC_Os01g14670, LOC_Os03g60840, LOC_Os01g55370, LOC_Os07g41330, LOC_Os02g02730, LOC_Os04g44890, LOC_Os08g02490, LOC_Os03g59390, LOC_Os07g41694, LOC_Os12g37690, LOC_Os01g42520, LOC_Os07g41310, LOC_Os02g02424, LOC_Os01g43844, LOC_Os05g04630, LOC_Os02g51970, LOC_Os02g06890,
LOC_Os01g18080, LOC_Os02g15610, LOC_Os08g30480, LOC_Os02g06910, LOC_Os03g11960, LOC_Os07g47110, LOC_Os02g32520, LOC_Os02g27760, LOC_Os05g50560, LOC_Os10g32760, LOC_Os04g35534, LOC_Os09g39540, LOC_Os12g25210, LOC_Os01g69080, LOC_Os08g27720, LOC_Os04g49450, LOC_Os11g06760, LOC_Os03g39710, LOC_Os08g44860, LOC_Os03g63400, LOC_Os02g39720, LOC_Os11g11890, LOC_Os12g23190, LOC_Os02g49680, LOC_Os08g17294,
LOC_Os05g46460, LOC_Os01g45070, LOC_Os10g30610, LOC_Os03g27010, LOC_Os07g46030, LOC_Os08g04630, LOC_Os01g72530, LOC_Os06g50420, LOC_Os02g48670, LOC_Os04g36760, LOC_Os10g37670, LOC_Os04g33450, LOC_Os02g04369, LOC_Os03g27990, LOC_Os07g46670, LOC_Os03g15590, LOC_Os10g37340, LOC_Os12g44060, LOC_Os01g71980, LOC_Os07g32680, LOC_Os03g59180, LOC_Os10g25570, LOC_Os03g01320, LOC_Os02g18380, LOC_Os01g65090,
LOC_Os04g32590, LOC_Os12g11830, LOC_Os05g24684, LOC_Os05g03150, LOC_Os07g36600, LOC_Os10g14011, LOC_Os08g10608, LOC_Os01g67500, LOC_Os01g32790, LOC_Os03g53700, LOC_Os08g04840, LOC_Os01g48040, LOC_Os08g45080, LOC_Os06g10050, LOC_Os07g10720, LOC_Os06g08350, LOC_Os01g53990, LOC_Os07g39510, LOC_Os04g44610, LOC_Os12g04440, LOC_Os12g08260, LOC_Os10g41230, LOC_Os10g14194, LOC_Os05g03630, LOC_Os06g37610,
LOC_Os05g49800, LOC_Os04g39350, LOC_Os02g04520, LOC_Os03g57349, LOC_Os10g41420, LOC_Os01g51920, LOC_Os01g59790, LOC_Os04g41160, LOC_Os06g44910, LOC_Os06g07560, LOC_Os05g41590, LOC_Os03g58430, LOC_Os03g21000, LOC_Os03g52880, LOC_Os02g07230, LOC_Os07g37210, LOC_Os03g58980, LOC_Os08g37670, LOC_Os03g45870, LOC_Os04g35200, LOC_Os07g44410, LOC_Os03g28080, LOC_Os01g36930, LOC_Os01g01610, LOC_Os08g03350,
LOC_Os01g52260, LOC_Os03g11550, LOC_Os07g02940, LOC_Os01g66530, LOC_Os02g57830, LOC_Os08g03290, LOC_Os01g14590, LOC_Os01g41990, LOC_Os01g64970, LOC_Os04g33240, LOC_Os02g54770, LOC_Os05g02020, LOC_Os01g03914, LOC_Os06g38115, LOC_Os06g30930, LOC_Os06g35480, LOC_Os04g52700, LOC_Os07g48780, LOC_Os02g54340, LOC_Os03g14590, LOC_Os04g46390, LOC_Os11g41150, LOC_Os03g27250, LOC_Os03g42840, LOC_Os03g40930,
LOC_Os07g12780, LOC_Os06g47640, LOC_Os03g05750, LOC_Os02g56460, LOC_Os01g63690, LOC_Os12g17880, LOC_Os10g25420, LOC_Os06g01370, LOC_Os01g71630, LOC_Os03g19560, LOC_Os09g20640, LOC_Os05g36110, LOC_Os07g39210, LOC_Os09g28160, LOC_Os08g30060, LOC_Os02g48870, LOC_Os11g47510, LOC_Os10g38276, LOC_Os11g07600, LOC_Os07g48430, LOC_Os09g37006, LOC_Os01g52810, LOC_Os04g56710, LOC_Os01g62060, LOC_Os05g41460,
LOC_Os11g03920, LOC_Os02g48080, LOC_Os05g51240, LOC_Os05g45450, LOC_Os01g65670, LOC_Os04g40680, LOC_Os07g48510, LOC_Os01g58010, LOC_Os10g26570, LOC_Os05g25770, LOC_Os06g47270, LOC_Os03g04460, LOC_Os11g40070, LOC_Os03g17000, LOC_Os03g02560, LOC_Os07g37220, LOC_Os05g05320, LOC_Os03g38000, LOC_Os01g16960, LOC_Os03g31090, LOC_Os04g32320, LOC_Os03g25750, LOC_Os03g27080, LOC_Os04g57490, LOC_Os02g07110,
LOC_Os09g16760, LOC_Os03g18850, LOC_Os09g32760, LOC_Os11g32500, LOC_Os03g59170, LOC_Os11g05780, LOC_Os07g32800, LOC_Os04g01980, LOC_Os08g45180, LOC_Os12g08550, LOC_Os03g09220, LOC_Os02g46473, LOC_Os08g35420, LOC_Os04g40870, LOC_Os08g42450, LOC_Os04g01300, LOC_Os02g51740, LOC_Os04g52180, LOC_Os01g72520, LOC_Os05g05470, LOC_Os05g39580, LOC_Os09g20180, LOC_Os07g04530, LOC_Os07g08330, LOC_Os05g30500,
LOC_Os04g55520, LOC_Os02g50710, LOC_Os01g42500, LOC_Os02g11840, LOC_Os03g16690, LOC_Os03g34040, LOC_Os11g18947, LOC_Os02g55600, LOC_Os07g46910, LOC_Os07g37400, LOC_Os07g39710, LOC_Os07g09150, LOC_Os03g30130, LOC_Os05g02060, LOC_Os09g19970, LOC_Os11g11970, LOC_Os01g53420, LOC_Os02g57700, LOC_Os11g42350, LOC_Os03g51510, LOC_Os04g16820, LOC_Os04g49550, LOC_Os03g57450, LOC_Os02g55910, LOC_Os11g02080,
LOC_Os09g36990, LOC_Os02g52270, LOC_Os05g13904, LOC_Os08g02420, LOC_Os11g24070, LOC_Os04g39700, LOC_Os07g08890, LOC_Os06g06330, LOC_Os01g03330, LOC_Os02g05480, LOC_Os03g14530, LOC_Os03g49600, LOC_Os02g50110, LOC_Os03g52460, LOC_Os10g28350, LOC_Os06g09890, LOC_Os06g51240, LOC_Os01g38110, LOC_Os12g38150, LOC_Os01g35990, LOC_Os07g05570, LOC_Os10g06580, LOC_Os06g16390, LOC_Os01g09300, LOC_Os03g61490,
LOC_Os03g19220, LOC_Os04g17660, LOC_Os07g44040, LOC_Os01g08670, LOC_Os03g52910, LOC_Os07g18930, LOC_Os03g17450, LOC_Os11g18570, LOC_Os09g26960, LOC_Os07g42300, LOC_Os06g50230, LOC_Os09g29510, LOC_Os02g34270, LOC_Os02g35940, LOC_Os06g19690, LOC_Os02g26810, LOC_Os03g31310, LOC_Os11g31060, LOC_Os01g34620, LOC_Os02g45780, LOC_Os02g58010, LOC_Os06g12580, LOC_Os02g54254, LOC_Os01g67820, LOC_Os03g02780,
LOC_Os04g56309, LOC_Os06g08080, LOC_Os05g09370, LOC_Os07g44620, LOC_Os09g25290, LOC_Os01g62840, LOC_Os09g19734, LOC_Os06g50350, LOC_Os08g43360, LOC_Os06g43710, LOC_Os04g51610, LOC_Os07g10460, LOC_Os07g47350, LOC_Os02g37150, LOC_Os12g41630, LOC_Os04g39440, LOC_Os02g56680, LOC_Os04g43820, LOC_Os05g34830, LOC_Os07g27390, LOC_Os02g11770, LOC_Os04g16738, LOC_Os02g08540, LOC_Os09g28050, LOC_Os05g08420,
LOC_Os01g56200, LOC_Os10g21196, LOC_Os06g46434, LOC_Os03g08250, LOC_Os03g58764, LOC_Os03g07870, LOC_Os12g34124, LOC_Os11g42500, LOC_Os06g51260, LOC_Os10g38740, LOC_Os04g53740, LOC_Os05g02200, LOC_Os08g43540, LOC_Os10g42090, LOC_Os09g32730, LOC_Os01g12830, LOC_Os03g31170, LOC_Os06g50070, LOC_Os08g15204, LOC_Os06g12230, LOC_Os12g06100, LOC_Os07g46990, LOC_Os06g47130, LOC_Os02g46130, LOC_Os03g21120,
LOC_Os11g08380, LOC_Os06g14370, LOC_Os06g09270, LOC_Os12g07650, LOC_Os03g55720, LOC_Os05g24010, LOC_Os08g04390, LOC_Os01g11520, LOC_Os09g15330, LOC_Os03g64060, LOC_Os05g14180, LOC_Os04g55640, LOC_Os07g37610, LOC_Os10g38206, LOC_Os03g25970, LOC_Os05g03030, LOC_Os01g40860, LOC_Os02g42320, LOC_Os05g41440, LOC_Os04g52600, LOC_Os08g31560, LOC_Os05g45730, LOC_Os03g46390, LOC_Os05g44050, LOC_Os09g20260,
LOC_Os07g09580, LOC_Os03g15460, LOC_Os04g56450, LOC_Os10g21236, LOC_Os05g47470, LOC_Os12g38250, LOC_Os12g36670, LOC_Os07g22510, LOC_Os07g43940, LOC_Os06g10670, LOC_Os02g52860, LOC_Os05g25400, LOC_Os07g12650, LOC_Os06g06250, LOC_Os01g59870, LOC_Os03g10700, LOC_Os06g04460, LOC_Os03g03910, LOC_Os01g58470, LOC_Os07g35390, LOC_Os04g58800, LOC_Os05g46450, LOC_Os03g41130, LOC_Os06g38320, LOC_Os12g07550,
LOC_Os01g57730, LOC_Os04g58280, LOC_Os01g19800, LOC_Os04g42600, LOC_Os02g50290, LOC_Os03g43840, LOC_Os08g44290, LOC_Os04g39110, LOC_Os01g69920, LOC_Os05g46430, LOC_Os02g45460, LOC_Os07g15959, LOC_Os04g32370, LOC_Os07g32380, LOC_Os12g06870, LOC_Os07g36490, LOC_Os03g19290, LOC_Os02g30050, LOC_Os07g14270, LOC_Os09g38790, LOC_Os03g07300, LOC_Os06g08850, LOC_Os08g43320, LOC_Os08g45220, LOC_Os05g16054,
LOC_Os06g13830, LOC_Os06g45500, LOC_Os01g60860, LOC_Os05g34770, LOC_Os02g05770, LOC_Os08g38720, LOC_Os01g67850, LOC_Os02g49340, LOC_Os06g39624, LOC_Os02g42890, LOC_Os01g62040, LOC_Os06g15760, LOC_Os12g35320, LOC_Os06g48780, LOC_Os02g42700, LOC_Os02g57430, LOC_Os03g39860, LOC_Os11g41900, LOC_Os03g49230, LOC_Os01g06640, LOC_Os03g59070, LOC_Os08g37680, LOC_Os10g01550, LOC_Os02g36870, LOC_Os06g03514,
LOC_Os11g05530, LOC_Os09g24540, LOC_Os12g29760, LOC_Os05g09490, LOC_Os04g51270, LOC_Os03g28160, LOC_Os05g33300, LOC_Os01g37200, LOC_Os09g12710, LOC_Os10g21266, LOC_Os02g24354, LOC_Os04g42420, LOC_Os03g18740, LOC_Os02g15870, LOC_Os05g23140, LOC_Os08g02230, LOC_Os09g35920, LOC_Os07g41460, LOC_Os02g48710, LOC_Os05g25920, LOC_Os01g55730, LOC_Os07g45350, LOC_Os03g60780, LOC_Os03g57040, LOC_Os06g29810,
LOC_Os06g06980, LOC_Os07g05950, LOC_Os09g31454, LOC_Os07g46570, LOC_Os02g32970, LOC_Os02g09780, LOC_Os10g40490, LOC_Os06g03580, LOC_Os11g01600, LOC_Os01g64450, LOC_Os04g50990, LOC_Os07g37420, LOC_Os04g55860, LOC_Os01g62190, LOC_Os10g35070, LOC_Os03g31490, LOC_Os11g10290, LOC_Os03g08080, LOC_Os11g07020, LOC_Os01g68480, LOC_Os01g73234, LOC_Os07g28400, LOC_Os06g50380, LOC_Os05g10740, LOC_Os10g43040,
LOC_Os02g04010, LOC_Os12g44170, LOC_Os03g62700, LOC_Os05g27100, LOC_Os12g19470, LOC_Os08g27070, LOC_Os06g11260, LOC_Os08g23180, LOC_Os01g57854, LOC_Os03g26310, LOC_Os12g29340, LOC_Os05g19000, LOC_Os01g32660, LOC_Os01g08270, LOC_Os09g20390, LOC_Os02g46650, LOC_Os09g10940, LOC_Os07g32230, LOC_Os08g37720, LOC_Os04g09570, LOC_Os12g26220, LOC_Os01g01060, LOC_Os07g02460, LOC_Os12g03370, LOC_Os10g22050,
LOC_Os04g31950, LOC_Os08g02690, LOC_Os05g33380, LOC_Os02g44320, LOC_Os05g04510, LOC_Os07g35510, LOC_Os09g21770, LOC_Os01g17330, LOC_Os04g41960, LOC_Os08g04360, LOC_Os09g38320, LOC_Os08g43480, LOC_Os06g50880, LOC_Os10g37530, LOC_Os01g70140, LOC_Os09g24690, LOC_Os04g56530, LOC_Os03g54050, LOC_Os09g33800, LOC_Os12g14110, LOC_Os01g13030, LOC_Os06g09840, LOC_Os01g13930, LOC_Os09g25900, LOC_Os05g01710,
LOC_Os02g52420, LOC_Os10g05730, LOC_Os01g64520, LOC_Os10g21310, LOC_Os05g02140, LOC_Os12g13380, LOC_Os01g64540, LOC_Os01g04450, LOC_Os03g14730, LOC_Os01g62670, LOC_Os07g26110, LOC_Os10g30790, LOC_Os08g04370, LOC_Os12g43880, LOC_Os12g05440, LOC_Os09g31970, LOC_Os06g45280, LOC_Os01g07200, LOC_Os07g13810, LOC_Os05g05500, LOC_Os05g35800, LOC_Os03g10200, LOC_Os01g70790, LOC_Os04g38390, LOC_Os10g06540,
LOC_Os02g44010, LOC_Os02g32580, LOC_Os01g46970, LOC_Os06g40704, LOC_Os06g46950, LOC_Os04g45520, LOC_Os02g33140, LOC_Os05g01250, LOC_Os06g40120, LOC_Os11g01740, LOC_Os11g26910, LOC_Os04g58120, LOC_Os06g49770, LOC_Os03g58130, LOC_Os02g40514, LOC_Os04g17479, LOC_Os02g56030, LOC_Os01g63980, LOC_Os05g25070, LOC_Os03g05260, LOC_Os03g42130, LOC_Os02g51500, LOC_Os07g09630, LOC_Os02g24632, LOC_Os01g51120,
LOC_Os06g13180, LOC_Os02g52010, LOC_Os01g61814, LOC_Os07g38840, LOC_Os07g29610, LOC_Os04g16872, LOC_Os02g14000, LOC_Os11g09979, LOC_Os12g38360, LOC_Os12g26044, LOC_Os02g40500, LOC_Os02g17500, LOC_Os06g42560, LOC_Os04g58920, LOC_Os05g07090, LOC_Os01g19330, LOC_Os10g38820, LOC_Os01g58580, LOC_Os09g01000, LOC_Os07g35580, LOC_Os11g38330, LOC_Os03g18570, LOC_Os08g40620, LOC_Os03g22140, LOC_Os03g49250,
LOC_Os03g50355, LOC_Os03g61200, LOC_Os08g40880, LOC_Os06g21480, LOC_Os03g27450, LOC_Os12g35610, LOC_Os12g16524, LOC_Os01g70270, LOC_Os11g45740, LOC_Os06g01630, LOC_Os10g39120, LOC_Os03g02590, LOC_Os03g57520, LOC_Os03g40260, LOC_Os04g17050, LOC_Os01g65094, LOC_Os03g19270, LOC_Os03g61470, LOC_Os03g19240, LOC_Os02g41860, LOC_Os12g25630, LOC_Os06g01690, LOC_Os12g34010, LOC_Os02g47010, LOC_Os11g05110,
LOC_Os01g68060, LOC_Os07g39350, LOC_Os03g21620, LOC_Os05g09500, LOC_Os06g02600, LOC_Os09g26300, LOC_Os04g50216, LOC_Os05g02010, LOC_Os10g39090, LOC_Os01g51410, LOC_Os05g24601, LOC_Os10g23820, LOC_Os09g36700, LOC_Os05g39960, LOC_Os03g05980, LOC_Os10g38700, LOC_Os01g34390, LOC_Os06g05010, LOC_Os09g07920, LOC_Os01g70330, LOC_Os09g20630, LOC_Os02g03450, LOC_Os07g47710, LOC_Os03g06480, LOC_Os08g37140,
LOC_Os02g52170, LOC_Os08g37790, LOC_Os03g43590, LOC_Os01g03740, LOC_Os02g32450, LOC_Os04g32170, LOC_Os01g52240, LOC_Os09g36860, LOC_Os01g41120, LOC_Os03g17700, LOC_Os12g05420, LOC_Os02g43170, LOC_Os08g30740, LOC_Os01g69250, LOC_Os01g04380, LOC_Os08g01890, LOC_Os04g40950, LOC_Os01g32280, LOC_Os03g61090, LOC_Os03g38740, LOC_Os06g18820, LOC_Os07g11290, LOC_Os03g32499, LOC_Os01g46070, LOC_Os03g50810,
LOC_Os10g41550, LOC_Os08g33140, LOC_Os01g60600, LOC_Os03g16980, LOC_Os03g12110, LOC_Os05g09440, LOC_Os07g48340, LOC_Os07g08970, LOC_Os06g45300, LOC_Os08g33120, LOC_Os01g43950, LOC_Os05g41780, LOC_Os09g12630, LOC_Os09g38239, LOC_Os05g36100, LOC_Os02g39400, LOC_Os03g56380, LOC_Os03g19760, LOC_Os01g65080, LOC_Os01g05610, LOC_Os12g33962, LOC_Os03g22810, LOC_Os04g57680, LOC_Os01g38530, LOC_Os06g43570,
LOC_Os12g42180, LOC_Os06g47544, LOC_Os02g32060, LOC_Os05g12040, LOC_Os09g35010, LOC_Os06g46799, LOC_Os01g07970, LOC_Os06g05000, LOC_Os09g24700, LOC_Os02g18550, LOC_Os02g52900, LOC_Os03g07290, LOC_Os03g45850, LOC_Os01g13950, LOC_Os01g69870, LOC_Os12g02200, LOC_Os01g47330, LOC_Os02g50174, LOC_Os03g61260, LOC_Os03g05570, LOC_Os01g27590, LOC_Os06g04020, LOC_Os01g70190, LOC_Os07g05830, LOC_Os01g72460,
LOC_Os02g36974, LOC_Os01g01280, LOC_Os07g07680, LOC_Os04g37580, LOC_Os02g41904, LOC_Os09g30490, LOC_Os02g21970, LOC_Os03g14370, LOC_Os01g74190, LOC_Os10g21268, LOC_Os11g42960, LOC_Os01g02300, LOC_Os02g18830, LOC_Os11g01300, LOC_Os10g30150, LOC_Os06g38764, LOC_Os08g05940, LOC_Os03g17580, LOC_Os12g07050, LOC_Os01g67134, LOC_Os05g40820, LOC_Os04g56030, LOC_Os02g32610, LOC_Os03g21900, LOC_Os03g02514,
LOC_Os12g36850, LOC_Os12g07500, LOC_Os01g01340, LOC_Os10g02270, LOC_Os06g14420, LOC_Os08g34210, LOC_Os02g07210, LOC_Os06g21590, LOC_Os06g05420, LOC_Os06g04600, LOC_Os02g04490, LOC_Os03g08170, LOC_Os04g31320, LOC_Os09g20000, LOC_Os05g32320, LOC_Os10g41710, LOC_Os04g51794, LOC_Os08g44520, LOC_Os05g34210, LOC_Os01g12730, LOC_Os04g38885, LOC_Os02g56940, LOC_Os12g13640, LOC_Os03g39020, LOC_Os01g64120,
LOC_Os01g37832, LOC_Os02g35329, LOC_Os01g32330, LOC_Os04g42380, LOC_Os01g73300, LOC_Os10g38340, LOC_Os10g21314, LOC_Os12g03730, LOC_Os03g14280, LOC_Os06g14324, LOC_Os11g29290, LOC_Os01g66280, LOC_Os03g55420, LOC_Os11g09940, LOC_Os01g24440, LOC_Os01g01450, LOC_Os06g34450, LOC_Os06g46435, LOC_Os01g56360, LOC_Os05g37140, LOC_Os03g33580, LOC_Os06g07210, LOC_Os01g43420, LOC_Os02g30210, LOC_Os05g01280,
LOC_Os06g04290, LOC_Os02g01340, LOC_Os03g36750, LOC_Os04g54230, LOC_Os08g32120, LOC_Os02g41670, LOC_Os04g44250, LOC_Os06g03930, LOC_Os01g62760, LOC_Os01g49720, LOC_Os11g14140, LOC_Os07g16364, LOC_Os02g57280, LOC_Os01g68589, LOC_Os10g35720, LOC_Os01g01369, LOC_Os02g45420, LOC_Os02g47620, LOC_Os01g69910, LOC_Os02g53410, LOC_Os12g01400, LOC_Os08g01310, LOC_Os11g30290, LOC_Os04g31940, LOC_Os01g57260,
LOC_Os03g03770, LOC_Os08g06040, LOC_Os02g26660, LOC_Os08g10550, LOC_Os12g44020, LOC_Os07g23570, LOC_Os01g08860, LOC_Os10g39140, LOC_Os02g43600, LOC_Os01g56420, LOC_Os11g10710, LOC_Os06g32980, LOC_Os09g38040, LOC_Os07g43070, LOC_Os07g09970, LOC_Os07g46380, LOC_Os05g01450, LOC_Os08g06480, LOC_Os08g43560, LOC_Os02g03040, LOC_Os12g39370, LOC_Os10g39700, LOC_Os02g07790, LOC_Os02g45225, LOC_Os07g01890,
LOC_Os04g25740, LOC_Os06g50300, LOC_Os04g57550, LOC_Os03g57310, LOC_Os09g06770, LOC_Os10g16974, LOC_Os11g29500, LOC_Os01g61670, LOC_Os02g45200, LOC_Os10g40570, LOC_Os01g61510, LOC_Os04g05080, LOC_Os04g21710, LOC_Os01g06280, LOC_Os10g36030, LOC_Os07g47700, LOC_Os08g31810, LOC_Os03g56840, LOC_Os01g71200, LOC_Os05g48930, LOC_Os05g36270, LOC_Os12g09640, LOC_Os10g42190, LOC_Os06g06160, LOC_Os03g10890,
LOC_Os03g12020, LOC_Os06g04510, LOC_Os09g16330, LOC_Os03g53800, LOC_Os01g06590, LOC_Os03g20970, LOC_Os01g61680, LOC_Os01g05830, LOC_Os07g07470, LOC_Os08g29854, LOC_Os09g32840, LOC_Os04g41540, LOC_Os08g42030, LOC_Os02g37830, LOC_Os06g13680, LOC_Os04g32620, LOC_Os08g09010, LOC_Os06g09910, LOC_Os01g07950, LOC_Os03g12470, LOC_Os01g09220, LOC_Os03g53650, LOC_Os02g44000, LOC_Os11g03370, LOC_Os10g23900,
LOC_Os05g22724, LOC_Os04g52361, LOC_Os02g46830, LOC_Os01g73450, LOC_Os01g73890, LOC_Os03g07570, LOC_Os09g12560, LOC_Os07g43580, LOC_Os08g39870, LOC_Os12g41490, LOC_Os07g08770, LOC_Os01g71000, LOC_Os03g13730, LOC_Os05g48630, LOC_Os01g12200, LOC_Os11g06440, LOC_Os05g29790, LOC_Os01g74650, LOC_Os01g12650, LOC_Os05g11710, LOC_Os09g23160, LOC_Os03g09210, LOC_Os05g31690, LOC_Os05g09724, LOC_Os10g40410,
LOC_Os06g35730, LOC_Os05g06760, LOC_Os02g40700, LOC_Os03g56190, LOC_Os07g08660, LOC_Os06g49660, LOC_Os09g24590, LOC_Os11g02130, LOC_Os06g44060, LOC_Os03g27820, LOC_Os10g41749, LOC_Os04g52460, LOC_Os01g01620, LOC_Os08g15040, LOC_Os01g53470, LOC_Os01g57570, LOC_Os09g04680, LOC_Os08g45010, LOC_Os06g48750, LOC_Os05g38640, LOC_Os05g47890, LOC_Os09g15480, LOC_Os06g12220, LOC_Os10g05970, LOC_Os03g50050,
LOC_Os03g54980, LOC_Os09g28100, LOC_Os04g42430, LOC_Os05g20050, LOC_Os01g61610, LOC_Os02g17320, LOC_Os02g50340, LOC_Os01g64570, LOC_Os09g35810, LOC_Os06g05020, LOC_Os03g58620, LOC_Os05g35274, LOC_Os02g26770, LOC_Os03g51530, LOC_Os03g07400, LOC_Os07g31390, LOC_Os09g36830, LOC_Os11g35420, LOC_Os10g41400, LOC_Os12g25690, LOC_Os09g08390, LOC_Os01g41880, LOC_Os03g50410, LOC_Os07g43170, LOC_Os01g41610

Cell type: parenchyma cell, native plant cell
Plant Ontology: PO:0000074
